# cyclin D2-CDK6 complex (GO:0097132)

Organism: Rattus norvegicus
Source: miEAA, GO Annotations indirect mature

microRNAs (1):
- rno-miR-129-5p
